Gene set: Polycystic liver disease
Species: Homo sapiens
Database: Enrichr library Jensen DISEASES
Set type: genes associated with a disease
Resource: http://diseases.jensenlab.org/

Genes (9):
ADCY6, DNAJC12, PKD1, PKD2, PKHD1, PRKD1, SEC62, SEC63, SST
